Organism: Homo sapiens
Source: Harmonizome dataset Kinase Library Serine Threonine Kinome Atlas
Set type: kinase
Association: substrate-kinase associations from high-thorughput phosphoproteomics data
Measurement: protein phosphorylation by PSPA

Genes (100):
R3HCC1, EIF4G3, ATF1, BSN, TRPV1, ARHGEF17, EP300, YLPM1, ARHGAP30, MATR3, CASP9, ISCU, PFDN4, PLK1, DEF6, NET1, SENP7, CDK5R1, MB21D2, REM2, CREB1, UBE2O, KIF27, KIF23, NCF1,
ZDHHC8, NAV1, CFTR, CCR7, SELENON, EXPH5, KIAA1614, SLC18B1, CRYBG1, PELI1, CEP85L, RERE, MAPKAP1, CERT1, RPTOR, RAB18, TOR4A, NPR1, ARAP2, SRSF2, LRFN1, STAR, RAB11FIP1, SP140, PIM3,
TC2N, RASGRP2, FASN, ATAD2, AJM1, PRM2, RIMS1, RIMS2, RIMS3, PRKD1, JAKMIP1, KCNN3, FAM219A, DSP, RAPGEF2, NCOA6, KLC2, KLC3, KLC4, UVSSA, MAP2, TP53I11, KIAA1217, MTUS1, SYNE2,
FLNA, NOP58, USP31, PRXL2B, PIK3R1, UBR5, INPP5E, PPP1R12A, PPP1R12B, SCLT1, GPR174, SF1, ARHGEF2, SLC24A2, GABRB3, APC, RSBN1, ENDOG, TMCC3, CAVIN2, CCDC88B, PLA2G4C, ARFGEF1, RELCH, GALNT2

Set: QIK
salt-inducible kinase 2.  (NCBI Entrez Gene Database, 23235)
